Organism: Rattus norvegicus
Source: Alliance of Genome Resources disease annotations
Evidence codes: IEA electronic annotation

Associated genes (2):
- Chmp4b (charged multivesicular body protein 4B): implicated via orthology, IEA based on CHMP4B (Hsa)
- Chmp4bl1 (chromatin modifying protein 4B-like 1): implicated via orthology, IEA based on CHMP4B (Hsa)

Disease: cataract 31 multiple types
A cataract that has material basis in heterozygous mutation in the CHMP4B gene on chromosome 20q11.
Identifier: DOID:0110265
Synonyms: CHMP4B-RELATED DISORDER; CPP3; CTPP3; CTRCT31; posterior polar cataract 3
Parent terms: is a autosomal dominant disease; is a cataract
